V6L.ppp
Caenorhabditis elegans, WormBase anatomy annotations

post-embryonic cell of pedigree V6L.ppp

Identifier: WBbt:0007500
Parent terms: is a post-embryonic cell

Genes expressed here (1):
- egl-5 (Homeobox protein egl-5): WBPaper00003426; WBPaper00005923
